regulation of GTPase activity
Rattus norvegicus, Gene Ontology annotations

Any process that modulates the rate of GTP hydrolysis by a GTPase.

Identifier: GO:0043087
Parent terms: is a regulation of hydrolase activity
Child terms with annotated genes: negative regulation of GTPase activity (6); positive regulation of GTPase activity (26); negative regulation of guanyl-nucleotide exchange factor activity (1)
Aspect: biological process
Evidence codes: IDA direct assay; IMP mutant phenotype; ISS sequence or structural similarity

Genes annotated directly (5):
- Epha4 (Eph receptor A4): involved in, IDA PMID:17143272; ISS
- Sipa1l1 (signal-induced proliferation-associated 1 like 1): involved in, IDA PMID:21382555; ISS
- Arhgap44 (Rho GTPase activating protein 44): involved in, IDA PMID:25498153
- Rab3gap2 (RAB3 GTPase activating non-catalytic protein subunit 2): involved in, IDA PMID:9733780
- Dynlt1 (dynein light chain Tctex-type 1): involved in, IMP PMID:15992542

Genes annotated directly: involved in, ISS (4):
Dab2ip Ngef Ntrk2 Popdc1

Further genes annotated to more specific terms (31):
- Arhgap35 (Rho GTPase activating protein 35)
- Dock9 (dedicator of cytokinesis 9)
- Srgap2 (SLIT-ROBO Rho GTPase activating protein 2)
- Rap1a (RAP1A, member of RAS oncogene family)
- Rgs16 (regulator of G-protein signaling 16)
- Plxnb3 (plexin B3)
- Rapgef3 (Rap guanine nucleotide exchange factor 3)
- Rgs8 (regulator of G-protein signaling 8)
- Als2 (alsin Rho guanine nucleotide exchange factor ALS2)
- Rgs1 (regulator of G-protein signaling 1)
- Ripor2 (RHO family interacting cell polarization regulator 2)
- Tmed2 (transmembrane p24 trafficking protein 2)
- Ralgapa1 (Ral GTPase activating protein catalytic subunit alpha 1)
- Ralgapa2 (Ral GTPase activating protein catalytic subunit alpha 2)
- Ralgapb (Ral GTPase activating protein non-catalytic subunit beta)
- Sh3bp1 (SH3-domain binding protein 1)
- Ntrk1 (neurotrophic receptor tyrosine kinase 1)
- Thy1 (Thy-1 cell surface antigen)
- Tbc1d2 (TBC1 domain family, member 2)
- Arfgef1 (ARF guanine nucleotide exchange factor 1)
- Bcar3 (BCAR3 adaptor protein, NSP family member)
- Arl2 (ARF like GTPase 2)
- Adcyap1 (adenylate cyclase activating polypeptide 1)
- Rapgef2 (Rap guanine nucleotide exchange factor 2)
- Iqsec3 (IQ motif and Sec7 domain ArfGEF 3)
- Rgs10 (regulator of G-protein signaling 10)
- Sh3bp4 (SH3-domain binding protein 4)
- Rgs6 (regulator of G-protein signaling 6)
- Nf1 (neurofibromin 1)
- Rtn4r (reticulon 4 receptor)
- Rack1 (receptor for activated C kinase 1)
